Compounds and their targets, Probes & Drugs
Organism: Homo sapiens
Each line gives the genes, then the name.

HTR2A (biochemical pActivity 5.94) -> PD179596
HTR2A (biochemical pActivity 5.95) -> PD178336
HTR2A (biochemical pActivity 5.97); HTR1A (biochemical pActivity 7.1) -> PD090537
HTR2A (biochemical pActivity 5.98); HTR2C (biochemical pActivity 6.31) -> PD178553
HTR2A (biochemical pActivity 5.99); HTR1A (biochemical pActivity 7.46) -> PD090551
HTR2A (biochemical pActivity 6.0); SLC6A3 (biochemical pActivity 6.34); SLC6A4 (biochemical pActivity 8.56) -> CLOVOXAMINE
HTR2A (biochemical pActivity 6.01); DRD3 (cellular pActivity 8.1) -> (R)-3-(4-propylmorpholin-2-yl)phenol
HTR2A (biochemical pActivity 6.04); HTR1A (biochemical pActivity 6.56) -> PD090529
HTR2A (biochemical pActivity 6.12; cellular pActivity 7.06); HTR2B (biochemical pActivity 7.42; cellular pActivity 7.5); HTR2C (biochemical pActivity 7.92; cellular pActivity 8.02) -> PD070274
HTR2A (biochemical pActivity 6.14); HTR2C (biochemical pActivity 5.84) -> PD183291
HTR2A (biochemical pActivity 6.14; cellular pActivity 6.14) -> PD183393
HTR2A (biochemical pActivity 6.17); HTR1A (biochemical pActivity 7.57) -> PD090543
HTR2A (biochemical pActivity 6.2); HTR1A (biochemical pActivity 6.91) -> PD090533
HTR2A (biochemical pActivity 6.2); HTR2C (biochemical pActivity 6.14) -> (2-Indol-1-yl-ethyl)-dimethyl-amine
HTR2A (biochemical pActivity 6.24); HTR1A (biochemical pActivity 6.53) -> PD090549
HTR2A (biochemical pActivity 6.24); HTR1A (biochemical pActivity 6.7) -> PD090559
HTR2A (biochemical pActivity 6.27); HTR1A (cellular pActivity 7.44); HTR7 (cellular pActivity 6.56) -> PD092895
HTR2A (biochemical pActivity 6.28); HTR1A (biochemical pActivity 7.6) -> PD090563
HTR2A (biochemical pActivity 6.33) -> PD178221
HTR2A (biochemical pActivity 6.34); HTR2C (biochemical pActivity 6.28) -> PD182870
HTR2A (biochemical pActivity 6.37); HTR1A (biochemical pActivity 7.36) -> PD090547
HTR2A (biochemical pActivity 6.37); HTR2C (biochemical pActivity 6.15); HTR2B (biochemical pActivity 6.37) -> PD180842
HTR2A (biochemical pActivity 6.42); HTR1A (biochemical pActivity 7.43) -> PD090535
HTR2A (biochemical pActivity 6.43); HTR1A (biochemical pActivity 6.94) -> PD090539
HTR2A (biochemical pActivity 6.44; cellular pActivity 6.2); SLC6A2 (cellular pActivity 6.41) -> PD089367
HTR2A (biochemical pActivity 6.45); DRD1 (biochemical pActivity 8.24); ADCY2 (biochemical pActivity 8.04) -> NNC-687
HTR2A (biochemical pActivity 6.5) -> PD178770
HTR2A (biochemical pActivity 6.5); HTR1A (biochemical pActivity 8.22); HTR2C (biochemical pActivity 7.8) -> PD017556
HTR2A (biochemical pActivity 6.53) -> PD046408
HTR2A (biochemical pActivity 6.53); HTR2B (biochemical pActivity 7.94) -> PD047343
HTR2A (biochemical pActivity 6.61) -> PD186703
HTR2A (biochemical pActivity 6.64); GNRHR (biochemical pActivity 8.77; cellular pActivity 8.4) -> CHEMBL460480
HTR2A (biochemical pActivity 6.65); DRD4 (biochemical pActivity 7.47) -> PD186707
HTR2A (biochemical pActivity 6.66); HTR2B (biochemical pActivity 6.66); HTR2C (biochemical pActivity 6.66) -> PD048034
HTR2A (biochemical pActivity 6.6; cellular pActivity 6.6); HTR2C (biochemical pActivity 7.2) -> PD177081
HTR2A (biochemical pActivity 6.74); HTR1A (biochemical pActivity 8.6); DRD2 (biochemical pActivity 6.27) -> PD091593
HTR2A (biochemical pActivity 6.76); DRD2 (biochemical pActivity 6.37); HTR1A (biochemical pActivity 8.8) -> PD091591
HTR2A (biochemical pActivity 6.77); HTR1A (biochemical pActivity 6.54) -> PD090567
HTR2A (biochemical pActivity 6.88); HTR2C (biochemical pActivity 7.3) -> PD178824
HTR2A (biochemical pActivity 6.8; cellular pActivity 6.8); HTR2C (biochemical pActivity 8.2; cellular pActivity 8.2) -> PD178328
